heart looping
Xenopus laevis, Gene Ontology annotations

The tube morphogenesis process in which the primitive heart tube loops asymmetrically. This looping brings the primitive heart chambers into alignment preceding their future integration. Heart looping begins with dextral-looping and ends when the main regional divisions of the mature heart and primordium of the great arterial trunks become established preceding septation.

Identifier: GO:0001947
Synonyms: cardiac looping
Parent terms: is a embryonic heart tube morphogenesis; part of determination of heart left/right asymmetry
Aspect: biological process
Evidence codes: IMP mutant phenotype; ISS sequence or structural similarity

Genes annotated directly (3):
- foxn4.S (forkhead box N4 S homeolog): acts upstream of or within, ISS
- setdb2.S (SET domain bifurcated 2 S homeolog): acts upstream of or within, ISS
- wnt6.S (Wnt family member 6 S homeolog): acts upstream of or within, IMP PMID:18804460
